Organism: Homo sapiens
Source: Human Reference Atlas ASCT+B tables
Organ: allen brain
References: Siletti, Kimberly et al. 2022. "Transcriptomic diversity of cell types across the adult human brain." bioRxiv. https://doi.org/10.1101/2022.10.12.511898; https://doi.org/10.1101/2022.10.12.511898

Gene markers (1):
RP11-34C15.2

Cell type: DLNP_83, allen brain
Located in: cerebral cortex
